ISOFLURANE
Homo sapiens, Probes & Drugs

Targets (33):
- GABRA6 (gamma-aminobutyric acid type A receptor subunit alpha6): positive allosteric modulator; drug target
- GLRB (glycine receptor beta): positive modulator; drug target
- GABRE (gamma-aminobutyric acid type A receptor subunit epsilon): positive allosteric modulator; drug target
- GABRA3 (gamma-aminobutyric acid type A receptor subunit alpha3): positive allosteric modulator; drug target
- GABRG3 (gamma-aminobutyric acid type A receptor subunit gamma3): positive allosteric modulator; drug target
- KCNK10 (potassium two pore domain channel subfamily K member 10): opener; drug target
- CHRNA4 (cholinergic receptor nicotinic alpha 4 subunit): antagonist
- GABRQ (gamma-aminobutyric acid type A receptor subunit theta): positive allosteric modulator; drug target
- CALM1 (calmodulin 1): other
- KCNA1 (potassium voltage-gated channel subfamily A member 1): inducer
- GABRB1 (gamma-aminobutyric acid type A receptor subunit beta1): positive allosteric modulator; drug target
- GABRD (gamma-aminobutyric acid type A receptor subunit delta): positive allosteric modulator; drug target
- GLRA1 (glycine receptor alpha 1): positive modulator; drug target
- GRIA1 (glutamate ionotropic receptor AMPA type subunit 1): antagonist
- GABRB3 (gamma-aminobutyric acid type A receptor subunit beta3): positive allosteric modulator; drug target
- CHRNB2 (cholinergic receptor nicotinic beta 2 subunit): antagonist
- KCNK16 (potassium two pore domain channel subfamily K member 16): activator
- GABRA1 (gamma-aminobutyric acid type A receptor subunit alpha1): positive allosteric modulator; drug target
- GABRB2 (gamma-aminobutyric acid type A receptor subunit beta2): positive allosteric modulator; drug target
- GABRP (gamma-aminobutyric acid type A receptor subunit pi): positive allosteric modulator; drug target
- GABRG1 (gamma-aminobutyric acid type A receptor subunit gamma1): positive allosteric modulator; drug target
- CALM3 (calmodulin 3): other
- MEN1 (menin 1): biochemical pActivity 4.6
- KMT2A (lysine methyltransferase 2A): biochemical pActivity 4.6
- CALM2 (calmodulin 2): other
- ATP2C1 (ATPase secretory pathway Ca2+ transporting 1): inhibitor
- GABRA5 (gamma-aminobutyric acid type A receptor subunit alpha5): positive allosteric modulator; drug target
- GABRA2 (gamma-aminobutyric acid type A receptor subunit alpha2): positive allosteric modulator; drug target
- GABRG2 (gamma-aminobutyric acid type A receptor subunit gamma2): positive allosteric modulator; drug target
- GABRA4 (gamma-aminobutyric acid type A receptor subunit alpha4): positive allosteric modulator; drug target
- KCNK2 (potassium two pore domain channel subfamily K member 2): activator
- KCNK3 (potassium two pore domain channel subfamily K member 3): activator
- TRPA1 (transient receptor potential cation channel subfamily A member 1): activator
